Organism: Homo sapiens
Source: miEAA, MNDR precursor

microRNAs (25):
hsa-mir-103a-1, hsa-mir-106a, hsa-mir-106b, hsa-mir-107, hsa-mir-10b, hsa-mir-130a, hsa-mir-130b, hsa-mir-132, hsa-mir-140, hsa-mir-143, hsa-mir-145, hsa-mir-146a, hsa-mir-150, hsa-mir-151a, hsa-mir-16-1, hsa-mir-17, hsa-mir-18a, hsa-mir-192, hsa-mir-20a, hsa-mir-20b, hsa-mir-29a, hsa-mir-29b-1, hsa-mir-369, hsa-mir-497, hsa-mir-517b

microRNA set: Muscular disease
